microRNA set: GUGAGGU
Species: Homo sapiens
Database: miEAA, miRBase Seed family mature

microRNAs (2):
- hsa-miR-1294
- hsa-miR-9986
